Gene list: Growing cell tip
Species: Homo sapiens
Database: Enrichr library Jensen COMPARTMENTS
Set type: proteins located in a subcellular compartment
Resource: http://compartments.jensenlab.org/

Genes (32):
- AGPS (alkylglycerone phosphate synthase)
- AKT1 (AKT serine/threonine kinase 1)
- AMPH (amphiphysin)
- ARHGAP1 (Rho GTPase activating protein 1)
- CALM1 (calmodulin 1)
- CALM2 (calmodulin 2)
- CALM3 (calmodulin 3)
- CHP1 (calcineurin like EF-hand protein 1)
- COG3 (component of oligomeric golgi complex 3)
- COG8 (component of oligomeric golgi complex 8)
- CYS1 (cystin 1)
- CYTH1 (cytohesin 1)
- DEGS1 (delta 4-desaturase, sphingolipid 1)
- DYRK1A (dual specificity tyrosine phosphorylation regulated kinase 1A)
- EXOC1 (exocyst complex component 1)
- FMN1 (formin 1)
- GSN (gelsolin)
- ITGAV (integrin subunit alpha V)
- MCF2L2 (MCF.2 cell line derived transforming sequence-like 2)
- NMT1 (N-myristoyltransferase 1)
- NMUR2 (neuromedin U receptor 2)
- OPN1LW (opsin 1, long wave sensitive)
- PIK3C2A (phosphatidylinositol-4-phosphate 3-kinase catalytic subunit type 2 alpha)
- PPA1 (inorganic pyrophosphatase 1)
- PPP3R2 (protein phosphatase 3 regulatory subunit B, beta)
- RAB2A (RAB2A, member RAS oncogene family)
- SCD5 (stearoyl-CoA desaturase 5)
- SERPINA4 (serpin family A member 4)
- SOD1 (superoxide dismutase 1)
- STARD13 (StAR related lipid transfer domain containing 13)
- TAX1BP3 (Tax1 binding protein 3)
- VAMP7 (vesicle associated membrane protein 7)
